Set: Sodium/Proton exchangers
Species: Homo sapiens
Database: Harmonizome dataset Reactome Pathways 2024
Link: https://reactome.org/PathwayBrowser/#/R-HSA-425986
Set type: pathway
Association: protein-pathway associations from curated pathways
Measurement: association by literature curation

Genes (9):
- SLC9A3 (solute carrier family 9 member A3)
- SLC9A6 (solute carrier family 9 member A6)
- SLC9A5 (solute carrier family 9 member A5)
- SLC9A8 (solute carrier family 9 member A8)
- SLC9A1 (solute carrier family 9 member A1)
- SLC9A9 (solute carrier family 9 member A9)
- SLC9A7 (solute carrier family 9 member A7)
- SLC9A2 (solute carrier family 9 member A2)
- SLC9A4 (solute carrier family 9 member A4)
